polyuridylation-dependent mRNA catabolic process
Homo sapiens, Gene Ontology annotations

The chemical reactions and pathways resulting in the breakdown of a messenger RNA (mRNA) molecule, initiated by the enzymatic addition of a sequence of uridylyl residues (polyuridylation) at the 3' end of the target mRNA.

Identifier: GO:1990074
Parent terms: is a mRNA catabolic process; is a modification-dependent macromolecule catabolic process; is a mRNA destabilization
Aspect: biological process
Evidence codes: IBA biological aspect of ancestor; IEA electronic annotation; ISS sequence or structural similarity

Genes annotated directly (5):
- DIS3L2 (DIS3 like 3'-5' exoribonuclease 2): involved in, ISS; IEA
- PABPN1 (poly(A) binding protein nuclear 1): involved in, IEA
- TUT1 (terminal uridylyl transferase 1, U6 snRNA-specific): involved in, IBA
- TUT4 (terminal uridylyl transferase 4): involved in, ISS; IBA
- TUT7 (terminal uridylyl transferase 7): involved in, ISS; IBA
